DGIdb Drug Targets 2026
Organism: Homo sapiens
Source: Harmonizome
Sets of proteins targeted by drugs by data aggregation

## RICIN
Genes: EIF2AK2, XDH

## COMPOUND 10L [PMID: 24556381]
Genes: ELANE

## COMPOUND 6 [PMID: 7629799]
Genes: FDFT1

## ACT-777991
Genes: CXCR3

## PRAMIPEXOLE
A member of the class of benzothiazoles that is 4,5,6,7-tetrahydro-1,3-benzothiazole in which the hydrogens at the 2 and 6-pro-S-positions are substituted by amino and propylamino groups, respectively. (Chemical Entities of Biological Interest Ontology, CHEBI_8356)
Genes: DRD3, DRD4, DRD2

## MAST CELL DEGRANULATING PEPTIDE
Genes: KCNA6

## NEUROPEPTIDE-Y
Genes: NPY1R, NPY2R

## ASPIRIN TRELAMINE
Genes: F2

## NAFARELIN
Genes: GNRHR

## DINOPROST TROMETHAMINE
An organic molecular entity that has formula C20H34O5.C4H11NO3. (Chemical Entities of Biological Interest Ontology, CHEBI_31502)
Genes: PTGIR, SLC5A7, PTGFR

## 7-METHOXY-1-NAPHTHYLPIPERAZINE
Genes: HTR1D, HTR1B, HTR1A

## DOI
Genes: HTR1F, HTR1E, HTR2B, HTR2C, HTR2A

## S 16924
Genes: HTR1A, HTR2B, HTR2C, HTR2A

## COMPOUND I [PMID: 29351497]
Genes: RGS17

## PHENDIMETRAZINE TARTRATE
Genes: SLC6A3, SLC6A2

## HYDROCORTISONE ACEPONATE
Genes: NR3C1

## PROPANTHELINE
Genes: CHRM1, CHRM4, CHRM2, CHRM3, CYP1A2, CYP2D6

## STO609
Genes: CAMKK1, CAMKK2

## ANTI-HER2 ANTIBODY-DRUG CONJUGATE MEDI4276
Genes: ERBB2

## TYK2 INHIBITOR 14L
Genes: TYK2, JAK2

## BROMODIPHENHYDRAMINE
Genes: HRH1

## METHSCOPOLAMINE BROMIDE
Genes: CHRM3, CHRM1

## ABT-670
Genes: DRD4

## SULFAPYRIDINE
Genes: NAT2, EHMT2

## RIPK2 INHIBITOR 8
Genes: RIPK2

## NMT INHIBITOR 1 [WO2024052685A1]
Genes: NMT1

## REBOXETINE
Genes: SLC6A2, CYP3A4

## SEGESTERONE ACETATE
Genes: PGR

## CIMETIDINE HYDROCHLORIDE
Genes: HRH2

## SCR‐7952
Genes: MAT2A

